Organism: Xenopus tropicalis
Source: Gene Ontology annotations
Aspect: biological process
Evidence codes: IEA electronic annotation

Genes annotated directly (1):
- zpr1 (ZPR1 zinc finger): acts upstream of or within, IEA

GO term: positive regulation of protein import into nucleus
Any process that activates or increases the frequency, rate or extent of movement of proteins from the cytoplasm into the nucleus.
Identifier: GO:0042307
Synonyms: positive regulation of protein import into cell nucleus; positive regulation of protein transport from cytoplasm to nucleus; positive regulation of protein-nucleus import; up regulation of protein import into nucleus; up-regulation of protein import into nucleus; upregulation of protein import into nucleus
Parent terms: is a regulation of protein import into nucleus; is a positive regulation of nucleocytoplasmic transport; is a positive regulation of intracellular protein transport; is a positive regulation of protein localization to nucleus
Regulates: positively regulates protein import into nucleus
